Organism: Xenopus laevis
Source: Xenbase phenotype annotations

Genes whose perturbation gives this phenotype (2):
- thra.L (thyroid hormone receptor alpha L homeolog): DNA injection PMID:12761852
- bcl2l1.L (BCL2 like 1 L homeolog): DNA injection PMID:12761852

Phenotype: decreased apoptosis in tail somite
A decreased occurrence of apoptotic process in tail somite.
Identifier: XPO:0137148
